Set: oligodendrocyte differentiation
Species: Homo sapiens
Database: Harmonizome dataset GO Biological Process Annotations 2025
Description: The process in which a relatively unspecialized cell acquires the specialized features of an oligodendrocyte. An oligodendrocyte is a type of glial cell involved in myelinating the axons of neurons in the central nervous system. (Gene Ontology, GO_0048709)
Link: http://amigo.geneontology.org/amigo/term/GO:0048709
Set type: biological process
Association: gene-biological process associations from curated gene annotations
Measurement: association by literature curation

Genes (21):
- CDK5 (cyclin dependent kinase 5)
- EIF2B1 (eukaryotic translation initiation factor 2B subunit alpha)
- EIF2B2 (eukaryotic translation initiation factor 2B subunit beta)
- EIF2B3 (eukaryotic translation initiation factor 2B subunit gamma)
- EIF2B4 (eukaryotic translation initiation factor 2B subunit delta)
- EIF2B5 (eukaryotic translation initiation factor 2B subunit epsilon)
- HES5 (hes family bHLH transcription factor 5)
- MIOS (meiosis regulator for oocyte development)
- MYRF (myelin regulatory factor)
- NSUN5 (NOP2/Sun RNA methyltransferase 5)
- PRDM8 (PR/SET domain 8)
- PTPRZ1 (protein tyrosine phosphatase receptor type Z1)
- SHH (sonic hedgehog signaling molecule)
- SLC8A3 (solute carrier family 8 member A3)
- SOX10 (SRY-box transcription factor 10)
- SOX13 (SRY-box transcription factor 13)
- SOX6 (SRY-box transcription factor 6)
- SOX8 (SRY-box transcription factor 8)
- SOX9 (SRY-box transcription factor 9)
- TPPP (tubulin polymerization promoting protein)
- ZNF488 (zinc finger protein 488)
